Organism: Homo sapiens
Source: Probes & Drugs

Targets (4):
- ADAM17 (ADAM metallopeptidase domain 17): cellular pActivity 8.7
- MMP13 (matrix metallopeptidase 13): biochemical pActivity 6.36
- MMP2 (matrix metallopeptidase 2): biochemical pActivity 5.85
- MMP9 (matrix metallopeptidase 9): biochemical pActivity 4.92

Compound: PD083928
